# WP_RIOK1_AND_RIOK2_IN_EGFR_AND_PI3K_MEDIATED_TUMORIGENESIS

Organism: Homo sapiens
Source: MSigDB 2026.2.Hs, WikiPathways

RIOK1 and RIOK2 in EGFR and PI3K mediated tumorigenesis

Members (15):
- PIK3CA (phosphatidylinositol-4,5-bisphosphate 3-kinase catalytic subunit alpha)
- RIOK2 (RIO kinase 2)
- AKT2 (AKT serine/threonine kinase 2)
- RICTOR (RPTOR independent companion of MTOR complex 2)
- TP53 (tumor protein p53)
- MLST8 (MTOR associated protein MLST8)
- RIOK1 (RIO kinase 1)
- FOXO3 (forkhead box O3)
- PTEN (phosphatase and tensin homolog)
- MAPKAP1 (MAPK associated protein 1)
- RPL11 (ribosomal protein L11)
- EGFR (epidermal growth factor receptor)
- AKT1 (AKT serine/threonine kinase 1)
- MTOR (mechanistic target of rapamycin kinase)
- AKT3 (AKT serine/threonine kinase 3)

Exact source: WP3873
